Organism: Homo sapiens
Source: Harmonizome dataset DISEASES Text-mining Gene-Disease Association Evidence Scores
Set type: disease
Association: gene-disease associations from automated text-mining of biomedical literature
Measurement: association by text-mining

Genes (25):
- CD34 (CD34 molecule)
- MDM2 (MDM2 proto-oncogene)
- RCBTB2 (RCC1 and BTB domain containing protein 2)
- DLEU1 (deleted in lymphocytic leukemia 1)
- CDK4 (cyclin dependent kinase 4)
- RB1 (RB transcriptional corepressor 1)
- NAB2 (NGFI-A binding protein 2)
- C1QBP (complement C1q binding protein)
- CALD1 (caldesmon 1)
- DDIT3 (DNA damage inducible transcript 3)
- FOXO1 (forkhead box O1)
- ITM2B (integral membrane protein 2B)
- CLEC2A (C-type lectin domain family 2 member A)
- HMGA1 (high mobility group AT-hook 1)
- F8 (coagulation factor VIII)
- BCL2 (BCL2 apoptosis regulator)
- CDKN2A (cyclin dependent kinase inhibitor 2A)
- SERPINH1 (serpin family H member 1)
- STAT6 (signal transducer and activator of transcription 6)
- HMGA2 (high mobility group AT-hook 2)
- CD68 (CD68 molecule)
- S100A9 (S100 calcium binding protein A9)
- NGFR (nerve growth factor receptor)
- HBA1 (hemoglobin subunit alpha 1)
- HBA2 (hemoglobin subunit alpha 2)

Set: spindle cell lipoma
A lipoma that is an asymptomatic, slow-growing subcutaneous tumor that has a predilection for the posterior back, neck, and shoulders of older men. (Human Disease Ontology, DOID_10184)
